Gene list: ASTROCYTE PROJECTION
Species: Homo sapiens
Database: Enrichr library COMPARTMENTS Curated 2025
Set type: proteins located in a subcellular compartment
Resource: https://compartments.jensenlab.org/Search

Genes (11):
PINK1, ATP1B2, CLCN2, SLC1A2, KCNK2, HEPACAM, GRM2, KCNJ10, GRM3, SLC2A13, ADGRG1
